Sec62/Sec63 complex
Arabidopsis thaliana, Gene Ontology annotations

A protein complex involved in the posttranslational targeting of proteins to the ER. In yeast, it is a tetrameric complex consisting of Sec62p, Sec63p, Sec71p and Sec72p.

Identifier: GO:0031207
Synonyms: ER protein translocation subcomplex; Sec62/63 complex
Parent terms: is a membrane protein complex; is a endoplasmic reticulum protein-containing complex; part of endoplasmic reticulum Sec complex
Aspect: cellular component
Evidence codes: IBA biological aspect of ancestor

Genes annotated directly (2):
- ATERDJ2B (DnaJ / Sec63 Brl domains-containing protein): part of, IBA
- ATERDJ2A (DnaJ / Sec63 Brl domains-containing protein): part of, IBA
